Disease: Bardet-Biedl syndrome 4
Species: Homo sapiens
Database: Alliance of Genome Resources disease annotations
Description: A Bardet-Biedl syndrome that has material basis in homozygous mutation in the BBS4 gene on chromosome 15q24.
Identifier: DOID:0110126
Synonyms: BBS4; BBS4-related condition
Parent terms: is a Bardet-Biedl syndrome
Evidence codes: IAGP association of genotype and phenotype; IEA electronic annotation

Associated genes (1):
- BBS4 (Bardet-Biedl syndrome 4): implicated, IAGP | implicated via orthology, IEA based on Bbs4 (Mmu)
